GO Biological Process Annotations 2015
Organism: Homo sapiens
Source: Harmonizome

## negative regulation of protein homotetramerization
Any process that stops, prevents or reduces the frequency, rate or extent of protein homotetramerization. (Gene Ontology, GO_1901094)
Genes: PEX14, PEX5

## dopamine uptake involved in synaptic transmission
The directed movement of dopamine into a presynaptic neuron or glial cell. In this context, dopamine is a catecholamine neurotransmitter and a metabolic precursor of noradrenaline and adrenaline. (Gene Ontology, GO_0051583)
Genes: PRKN, PARK7, SNCA

## meiotic dna double-strand break formation
The cell cycle process in which double-strand breaks are generated at defined hotspots throughout the genome during meiosis I. This results in the initiation of meiotic recombination. (Gene Ontology, GO_0042138)
Genes: HORMAD1, MEI4, STRA8

## mammary gland bud morphogenesis
The process in which anatomical structures of the mammary gland buds are generated and organized. Mammary gland buds form by an outpocketing of the mammary placodes and grow to invade the mammary fat, when they form the mammary cord. (Gene Ontology, GO_0060648)
Genes: SOSTDC1

## intracellular copper ion transport
The directed movement of copper (Cu) ions within a cell. (Gene Ontology, GO_0015680)
Genes: ATOX1, ATP7B, CCS

## positive regulation of glucagon secretion
Any process that activates or increases the frequency, rate or extent of the regulated release of glucagon. (Gene Ontology, GO_0070094)
Genes: GIP, PAX6

## dna cytosine deamination
The removal of an amino group from a cytosine residue in DNA, forming a uracil residue. (Gene Ontology, GO_0070383)
Genes: APOBEC3F, APOBEC3G, APOBEC3H

## negative regulation of hepatocyte differentiation
Any process that stops or decreases the rate or extent of hepatocyte differentiation. (Gene Ontology, GO_0070367)
Genes: FRZB

## protein localization to nuclear envelope
A process in which a protein is transported to, or maintained at, a location within a nuclear envelope. (Gene Ontology, GO_0090435)
Genes: INTS13, OSBPL8, SUMO1, TOR1AIP2

## transsulfuration
The interconversion of homocysteine and cysteine via cystathionine. In contrast with enteric bacteria and mammals, Saccharomyces cerevisiae has two transsulfuration pathways employing two separate sets of enzymes. (Gene Ontology, GO_0019346)
Genes: CTH

## ureteric bud formation
The developmental process pertaining to the initial formation of the ureteric bud from the Wolffian duct. This process begins when the bud protrudes from the duct and ends when it is a recognizable bud. (Gene Ontology, GO_0060676)
Genes: GATA3, GDNF, GREM1, NOG

## phospholipid transfer to membrane
The transfer of a phospholipid from its site of synthesis to the plasma membrane. (Gene Ontology, GO_0006649)
Genes: ABCA4, P2RX7

## regulation of phosphatidylcholine biosynthetic process
Any process that modulates the frequency, rate or extent of phosphatidylcholine biosynthetic process. (Gene Ontology, GO_2001245)
Genes: ACSL3, LPCAT1

## peptidyl-tyrosine sulfation
The sulfation of peptidyl-tyrosine residues to form peptidyl-O4'-sulfo-L-tyrosine. (Gene Ontology, GO_0006478)
Genes: TPST1, TPST2

## acetoacetic acid metabolic process
The chemical reactions and pathways involving acetoacetic acid, 3-oxobutanoic acid; the empirical formula is C4H6O3 or CH3COCH2COOH. (Gene Ontology, GO_0043438)
Genes: TYRP1

## regulation of rna interference
Any process that modulates the frequency, rate or extent of RNA interference. (Gene Ontology, GO_1900368)
Genes: ADAR, TERT, XPO5

## regulation of mitochondrial dna metabolic process
Any process that modulates the frequency, rate or extent of mitochondrial DNA metabolic process. (Gene Ontology, GO_1901858)
Genes: LIG3, LONP1, PID1, PPARGC1A, STOML2

## fructose 2,6-bisphosphate metabolic process
The chemical reactions and pathways involving fructose 2,6-bisphosphate. The D enantiomer is an important regulator of the glycolytic and gluconeogenic pathways. It inhibits fructose 1,6-bisphosphatase and activates phosphofructokinase. (Gene Ontology, GO_0006003)
Genes: GCK, PFKFB1, PFKFB2, PFKFB3, PFKFB4

## wybutosine metabolic process
The chemical reactions and pathways involving wybutosine, 3H-imidazo[1,2-alpha]purine-7-butanoic acid, 4,9-dihydro- alpha-[(methoxycarbonyl)amino]- 4,6-dimethyl-9-oxo- 3-beta-D-ribofuranosyl methyl ester, a modified nucleoside found in some tRNA molecules. (Gene Ontology, GO_0031590)
Genes: TYW5

## regulation of microtubule plus-end binding
Any process that modulates the frequency, rate or extent of microtubule plus-end binding. (Gene Ontology, GO_1903031)
Genes: MAPRE1, MAPRE3

## inner medullary collecting duct development
The process whose specific outcome is the progression of the inner medullary collecting duct over time, from its formation to the mature structure. The inner medullary collecting duct is the portion of the collecting duct that lies in the renal inner medulla. (Gene Ontology, GO_0072061)
Genes: DACT2, WNT7B

## hexose transmembrane transport
The directed movement of hexose across a membrane by means of some agent such as a transporter or pore. Hexoses are any aldoses with a chain of six carbon atoms in the molecule. (Gene Ontology, GO_0035428)
Genes: SLC2A2

## borate transmembrane transport
The directed movement of borate across a membrane by means of some agent such as a transporter or pore. Borate is the anion (BO3)3-; boron is a group 13 element, with properties which are borderline between metals and non-metals. (Gene Ontology, GO_0035445)
Genes: SLC4A11

## pyrimidine ribonucleoside diphosphate metabolic process
The chemical reactions and pathways involving pyrimidine ribonucleoside diphosphate, a compound consisting of a pyrimidine base linked to a ribose sugar esterified with diphosphate on the sugar. (Gene Ontology, GO_0009193)
Genes: CMPK1, ENTPD4

## growth plate cartilage chondrocyte development
The progression of a growth plate cartilage chondrocyte over time from after its fate commitment to the mature cell. (Gene Ontology, GO_0003431)
Genes: COL27A1

## late viral transcription
The transcription of the final group of viral genes of the viral life cycle, following middle transcription, or where middle transcription doesn't occur, following early transcription. Involves the transcription of genes encoding structural proteins. (Gene Ontology, GO_0019086)
Genes: USF1, USF2

## histone h3-k9 trimethylation
The modification of histone H3 by addition of three methyl groups to lysine at position 9 of the histone. (Gene Ontology, GO_0036124)
Genes: ARID4A, ARID4B, SETDB1, SUV39H1, SUV39H2

## olfactory bulb axon guidance
The process in which the migration of an axon growth cone of a neuron in the olfactory bulb is directed to its target in the brain in response to a combination of attractive and repulsive cues. (Gene Ontology, GO_0071678)
Genes: BCL11B

## photoreactive repair
The repair of UV-induced T-T, C-T and C-C dimers by directly reversing the damage to restore the original pyrimidines. (Gene Ontology, GO_0000719)
Genes: CRY2

## regulation of udp-glucose catabolic process
Any process that modulates the rate, frequency or extent of UDP-glucose catabolism. UDP-glucose catabolic processes are the chemical reactions and pathways resulting in the breakdown of UDP-glucose, uridinediphosphoglucose, a substance composed of glucose in glycosidic linkage with uridine diphosphate. (Gene Ontology, GO_0010904)
Genes: GSK3A

